mmu-miR-1934-3p
Mus musculus, DIANA-TarBase v9

Targets supported by HITS-CLIP (2):
Cops6, Eno1b
